GO term: rRNA processing
Species: Homo sapiens
Database: Gene Ontology annotations
Description: Any process involved in the conversion of a primary ribosomal RNA (rRNA) transcript into one or more mature rRNA molecules.
Identifier: GO:0006364
Parent terms: is a RNA processing; is a rRNA metabolic process; part of ribosome biogenesis
Child terms with annotated genes: rRNA modification (37); maturation of 5.8S rRNA (45); maturation of LSU-rRNA (34); endonucleolytic cleavage of tricistronic rRNA transcript (SSU-rRNA, 5.8S rRNA, LSU-rRNA) (29); maturation of 5S rRNA (1); rRNA 5'-end processing (7); maturation of SSU-rRNA (71); rRNA 3'-end processing (14)
Aspect: biological process
Evidence codes: IBA biological aspect of ancestor; IC inferred by curator; IDA direct assay; IEA electronic annotation; IMP mutant phenotype; ISS sequence or structural similarity; NAS non-traceable author statement; TAS traceable author statement

Genes annotated directly (66):
- BOP1 (BOP1 ribosomal biogenesis factor): involved in, NAS PMID:24120868; IEA
- BUD23 (BUD23 rRNA methyltransferase and ribosome maturation factor): involved in, IBA; IEA
- DCAF13 (DDB1 and CUL4 associated factor 13): involved in, ISS; IEA
- DDX27 (DEAD-box helicase 27): involved in, IMP PMID:25825154
- DDX47 (DEAD-box helicase 47): involved in, IMP PMID:16963496; IBA
- DIS3 (DIS3 exosome endoribonuclease and 3'-5' exoribonuclease): involved in, TAS PMID:9562621; IEA
- DKC1 (dyskerin pseudouridine synthase 1): involved in, TAS PMID:10556300
- EMG1 (EMG1 N1-specific pseudouridine methyltransferase): involved in, ISS
- EXOSC10 (exosome component 10): involved in, TAS
- EXOSC2 (exosome component 2): involved in, TAS PMID:8600032
- EXOSC3 (exosome component 3): involved in, IDA PMID:11110791
- EXOSC4 (exosome component 4): involved in, NAS PMID:11110791
- EXOSC5 (exosome component 5): involved in, NAS PMID:11110791
- EXOSC7 (exosome component 7): involved in, TAS PMID:11849973
- EXOSC9 (exosome component 9): involved in, NAS PMID:11879549
- FBL (fibrillarin rRNA 2'-O-methyltransferase): involved in, TAS PMID:1846968; IEA
- GEMIN4 (gem nuclear organelle associated protein 4): involved in, TAS PMID:10725331; IEA
- IMP4 (IMP U3 small nucleolar ribonucleoprotein 4): involved in, NAS PMID:12655004; IEA; IBA
- LAS1L (LAS1 like ribosome biogenesis factor): involved in, IDA PMID:22083961; IEA
- LYAR (Ly1 antibody reactive): involved in, IMP PMID:24495227; IBA
- METTL5 (methyltransferase 5, N6-adenosine): involved in, IDA PMID:33428944
- MRM1 (mitochondrial rRNA methyltransferase 1): involved in, IMP PMID:35177605
- MRM2 (mitochondrial rRNA methyltransferase 2): involved in, NAS PMID:11827451; IMP PMID:35177605
- MRM3 (mitochondrial rRNA methyltransferase 3): involved in, IMP PMID:35177605
- MTERF4 (mitochondrial transcription termination factor 4): involved in, IDA PMID:34609277
- MTREX (Mtr4 exosome RNA helicase): involved in, IMP PMID:29107693
- MYG1 (MYG1 exonuclease): involved in, IMP PMID:31081026
- NOB1 (NIN1 (RPN12) binding protein 1 homolog): involved in, TAS
- NOC4L (nucleolar complex associated 4 homolog): involved in, ISS
- NOL6 (nucleolar protein 6): involved in, ISS; IBA
- NOL8 (nucleolar protein 8): involved in, IMP PMID:16963496
- NOLC1 (nucleolar and coiled-body phosphoprotein 1): involved in, TAS PMID:7657714
- NOP14 (NOP14 nucleolar protein): involved in, ISS
- NOP2 (NOP2 nucleolar protein): involved in, IDA PMID:36161484
- NOP56 (NOP56 ribonucleoprotein): involved in, TAS PMID:9372940
- NOP58 (NOP58 ribonucleoprotein): involved in, TAS PMID:10925205
- NSUN4 (NOP2/Sun RNA methyltransferase 4): involved in, IDA PMID:34609277; IBA
- NVL (nuclear VCP like): involved in, IDA PMID:29107693
- PES1 (pescadillo ribosomal biogenesis factor 1): acts upstream of or within, IMP PMID:16738141 | involved in, NAS PMID:24120868
- PIN4 (peptidylprolyl cis/trans isomerase, NIMA-interacting 4): involved in, IMP PMID:19369196; IEA
- RPL11 (ribosomal protein L11): involved in, IMP PMID:18697920
- RPL14 (ribosomal protein L14): involved in, IMP PMID:18697920
- RPL26 (ribosomal protein L26): involved in, IMP PMID:18697920
- RPL27 (ribosomal protein L27): involved in, IMP PMID:25424902
- RPL35A (ribosomal protein L35a): involved in, IMP PMID:18697920
- RPL5 (ribosomal protein L5): involved in, IMP PMID:18697920
- RPL7 (ribosomal protein L7): involved in, IMP PMID:18697920
- RPS15 (ribosomal protein S15): involved in, IMP PMID:18697920
- RPS16 (ribosomal protein S16): involved in, IMP PMID:18697920
- RPS17 (ribosomal protein S17): involved in, IMP PMID:18697920
- RPS19 (ribosomal protein S19): involved in, IMP PMID:18697920
- RPS24 (ribosomal protein S24): involved in, IMP PMID:18230666; IMP PMID:18697920
- RPS25 (ribosomal protein S25): involved in, IMP PMID:18697920
- RPS27 (ribosomal protein S27): involved in, IMP PMID:25424902; IBA
- RPS28 (ribosomal protein S28): involved in, IMP PMID:18697920
- RPS6 (ribosomal protein S6): involved in, IMP PMID:18697920
- RPS7 (ribosomal protein S7): involved in, IMP PMID:18697920; IBA
- RRP36 (ribosomal RNA processing 36): involved in, IDA PMID:20038530
- RRP7A (ribosomal RNA processing 7 homolog A): involved in, IMP PMID:33199730; IBA
- RRP9 (ribosomal RNA processing 9, U3 small nucleolar RNA binding protein): involved in, IDA PMID:26867678; IC PMID:9418896
- SBDS (SBDS ribosome maturation factor): involved in, IMP PMID:17643419
- UTP20 (UTP20 small subunit processome component): involved in, IMP PMID:17498821
- WDR12 (WD repeat domain 12): involved in, NAS PMID:24120868
- WDR55 (WD repeat domain 55): involved in, ISS; IEA
- WDR74 (WD repeat domain 74): involved in, IMP PMID:29107693; IBA
- XRN2 (5'-3' exoribonuclease 2): involved in, TAS

Genes annotated directly: involved in, IEA (26):
- BRIX1 (biogenesis of ribosomes BRX1)
- DIMT1 (DIM1 rRNA methyltransferase and ribosome maturation factor)
- DROSHA (drosha ribonuclease III)
- ERI1 (exoribonuclease 1)
- FBLL1 (fibrillarin like rRNA 2'-O-methyltransferase 1)
- FTSJ3 (FtsJ RNA 2'-O-methyltransferase 3)
- MPHOSPH10 (M-phase phosphoprotein 10)
- PDCD11 (programmed cell death 11)
- PPAN (peter pan homolog)
- PWP1 (PWP1 homolog, endonuclein)
- RBFA (ribosome binding factor A)
- REXO4 (RNA exonuclease 4)
- RMRP (RNA component of mitochondrial RNA processing endoribonuclease)
- RNASEL (ribonuclease L)
- RPF1 (ribosome production factor 1 homolog)
- RPF2 (ribosome production factor 2 homolog)
- RRP1 (ribosomal RNA processing 1)
- RRP15 (ribosomal RNA processing 15 homolog)
- RRP1B (ribosomal RNA processing 1B)
- TBL3 (transducin beta like 3)
- TFB1M (transcription factor B1, mitochondrial)
- TSR3 (TSR3 ribosome maturation factor)
- UTP11 (UTP11 small subunit processome component)
- UTP18 (UTP18 small subunit processome component)
- UTP25 (UTP25 small subunit processome component)
- YBEY (ybeY metalloendoribonuclease)

Genes annotated directly: involved in, IBA (15):
- DDX49 (DEAD-box helicase 49)
- PIH1D2 (PIH1 domain containing 2)
- MRTO4 (MRT4 homolog, ribosome maturation factor)
- PELP1 (proline, glutamate and leucine rich protein 1)
- IMP3 (IMP U3 small nucleolar ribonucleoprotein 3)
- NOP53 (NOP53 ribosome biogenesis factor)
- NSUN2 (NOP2/Sun RNA methyltransferase 2)
- RRP7BP (ribosomal RNA processing 7 homolog B, pseudogene)
- EBNA1BP2 (EBNA1 binding protein 2)
- DDX10 (DEAD-box helicase 10)
- RPS27L (ribosomal protein S27 like)
- POP4 (POP4 ribonuclease P/MRP subunit)
- BYSL (bystin like)
- PIH1D1 (PIH1 domain containing 1)
- WDR18 (WD repeat domain 18)

Genes annotated directly: involved in, IEA; IBA (5):
- ESF1 (ESF1 nucleolar pre-rRNA processing protein)
- UTP14A (UTP14A small subunit processome component)
- UTP14C (UTP14C small subunit processome component)
- UTP15 (UTP15 small subunit processome component)
- WDR36 (WD repeat domain 36)

Complexes and other annotated entities (10):
- partial RNA component of mitochondrial RNA processing endoribonuclease: involved in, IEA
- RNase MRP RNA component: involved in, IEA
- miscellaneous RNA: involved in, IEA
- LHRI_LNC1489.1: involved in, IEA
- RNA component of NAase MRP: involved in, IEA
- non-protein coding lnc-IFT74-10:1: involved in, IEA
- non-protein coding lnc-ARHGEF39-1:3: involved in, IEA
- PeBoW complex: involved in, NAS PMID:24120868
- novel transcript: involved in, IEA
- MTERF4 (mitochondrial transcription termination factor 4): involved in, IDA PMID:34609277

Further genes annotated to more specific terms (92):
- AATF (apoptosis antagonizing transcription factor)
- ABT1 (activator of basal transcription 1)
- BMS1 (BMS1 ribosome biogenesis factor)
- C1D (C1D nuclear receptor corepressor)
- DDX18 (DEAD-box helicase 18)
- DDX52 (DExD-box helicase 52)
- DDX54 (DEAD-box helicase 54)
- DDX55 (DEAD-box helicase 55)
- DHX37 (DEAH-box helicase 37)
- DNTTIP2 (deoxynucleotidyltransferase terminal interacting protein 2)
- EIF6 (eukaryotic translation initiation factor 6)
- ERI2 (ERI1 exoribonuclease family member 2)
- ERI3 (ERI1 exoribonuclease family member 3)
- EXOSC1 (exosome component 1)
- EXOSC8 (exosome component 8)
- FCF1 (FCF1 rRNA-processing protein)
- FDXACB1 (ferredoxin-fold anticodon binding domain containing 1)
- FSAF1 (40S small subunit processome assembly factor 1)
- GAR1 (GAR1 ribonucleoprotein)
- HEATR1 (HEAT repeat containing 1)
- KRI1 (KRI1 homolog)
- KRR1 (KRR1 small subunit processome component)
- LSM6 (LSM6 homolog, U6 small nuclear RNA and mRNA degradation associated)
- MAK16 (MAK16 homolog)
- MDN1 (midasin AAA ATPase 1)
- METTL15 (methyltransferase 15, mitochondrial 12S rRNA N4-cytidine)
- METTL15P1 (methyltransferase like 15 pseudogene 1)
- METTL25B (methyltransferase like 25B)
- MPHOSPH6 (M-phase phosphoprotein 6)
- NAF1 (nuclear assembly factor 1 ribonucleoprotein)
- NAT10 (N-acetyltransferase 10)
- NGDN (neuroguidin)
- NHP2 (NHP2 ribonucleoprotein)
- NOL10 (nucleolar protein 10)
- NOL11 (nucleolar protein 11)
- NOL7 (nucleolar protein 7)
- NOL9 (nucleolar protein 9)
- NOP10 (NOP10 ribonucleoprotein)
- NOP9 (NOP9 nucleolar protein)
- NSA2 (NSA2 ribosome biogenesis factor)
- NSUN5 (NOP2/Sun RNA methyltransferase 5)
- NSUN6 (NOP2/Sun RNA methyltransferase 6)
- PAK1IP1 (PAK1 interacting protein 1)
- PNO1 (partner of NOB1 homolog)
- POP1 (POP1 ribonuclease P/MRP subunit)
- PRKDC (protein kinase, DNA-activated, catalytic subunit)
- PWP2 (PWP2 small subunit processome component)
- RBM34 (RNA binding motif protein 34)
- RCL1 (RNA terminal phosphate cyclase like 1)
- REXO1 (RNA exonuclease 1 homolog)
- REXO1L1P (REXO1 like 1, pseudogene)
- REXO5 (RNA exonuclease 5)
- RIOK1 (RIO kinase 1)
- RIOK2 (RIO kinase 2)
- RIOK3 (RIO kinase 3)
- RPL35 (ribosomal protein L35)
- RPL37 (ribosomal protein L37)
- RPL7A (ribosomal protein L7a)
- RPL7L1 (ribosomal protein L7 like 1)
- RPP40 (ribonuclease P/MRP subunit p40)
- RPS13 (ribosomal protein S13)
- RPS14 (ribosomal protein S14)
- RPS21 (ribosomal protein S21)
- RPUSD1 (RNA pseudouridine synthase domain containing 1)
- RPUSD2 (RNA pseudouridine synthase domain containing 2)
- RPUSD3 (RNA pseudouridine synthase D3)
- RPUSD4 (RNA pseudouridine synthase D4)
- RRS1 (regulator of ribosome synthesis 1)
- SART1 (spliceosome associated factor 1, recruiter of U4/U6.U5 tri-snRNP)
- SDE2 (spliceosome associated SDE2)
- SENP3 (SUMO specific peptidase 3)
- SLX9 (SLX9 ribosome biogenesis factor)
- SNU13 (small nuclear ribonucleoprotein 13)
- SPOUT1 (SPOUT domain containing methyltransferase 1)
- SRFBP1 (serum response factor binding protein 1)
- TEX10 (testis expressed 10)
- TFB2M (transcription factor B2, mitochondrial)
- TRMT112 (tRNA methyltransferase activator subunit 11-2)
- TSR1 (TSR1 ribosome maturation factor)
- TSR2 (TSR2 ribosome maturation factor)
- URB1 (URB1 ribosome biogenesis factor)
- UTP23 (UTP23 small subunit processome component)
- UTP3 (UTP3 small subunit processome component)
- UTP4 (UTP4 small subunit processome component)
- UTP6 (UTP6 small subunit processome component)
- WDR3 (WD repeat domain 3)
- WDR43 (WD repeat domain 43)
- WDR46 (WD repeat domain 46)
- WDR75 (WD repeat domain 75)
- ZCCHC4 (zinc finger CCHC-type containing 4)
- ZNHIT3 (zinc finger HIT-type containing 3)
- ZNHIT6 (zinc finger HIT-type containing 6)
